# short-chain fatty acid transport

Organism: Macaca mulatta
Source: Gene Ontology annotations
Aspect: biological process
Evidence codes: IEA electronic annotation

The directed movement of short-chain fatty acids into, out of or within a cell, or between cells, by means of some agent such as a transporter or pore. A short-chain fatty acid has an aliphatic tail containing fewer than 6 carbons.

Genes annotated directly (1):
- CD36 (CD36 molecule): involved in, IEA

Further genes annotated to more specific terms (1):
- SLC5A8 (solute carrier family 5 member 8)

Identifier: GO:0015912
Parent terms: is a fatty acid transport
Child terms with annotated genes: short-chain fatty acid transmembrane transport (1)
